# t66-lung_consensus

Organism: Rattus norvegicus (genes given as human orthologs)
Source: Harmonizome dataset MoTrPAC Rat Endurance Exercise Training
Set type: tissue sample
Association: gene-tissue sample association by differential expression of gene across tissue samples
Measurement: gene expression by RNA-seq

High expression (799):
MZB1 KRT80 MKI67 FGL2 JCHAIN SEMA3C CTSZ BCAT1 CXCR3 ITGA4 C6 SEMA3B ALB SUSD2 TRPM5 BRMS1L CHI3L1 ELN CRLF1 SELE TIMP3 GLP1R TRPM4 CLEC7A PLAU
CLIP1 GSAP TGFBI PLD4 LAPTM5 SERPINH1 TOP2A SLC45A4 EIF5A CDKN1C PPT1 SCNN1B TGFB2 C5 AEBP1 SLC5A1 ANXA8 AGT ESM1 COTL1 MYH7B CXCL9 MYO1F COL17A1 SDF2L1
NEK6 FGR IL2RG IFITM3 PRCP SIGLEC1 ITGB2 SCN7A LSP1 LRRC25 BCL2A1 GLRX ITGAX SIGLEC10 NAAA GALNT18 MTHFD2 SPN LCP1 UBASH3A WNT4 CCR5 NNT SEMA4A HSPA8
CD6 ASS1 LCP2 C4BPA IL1RN IL17RA FADS1 PRDX5 CORO1A LDHA GM2A CCNA2 SCART1 CD74 PLA2G4E PLAT FGFR3 CD300E PTPRK CTSC ARNT2 PTPRC CD4 MYL1 KLF5
CLIP2 PLCB2 NCKAP1L CIITA SPARC FMO3 RFTN1 PLD3 GVINP1 PLA2G2D SLC6A8 CYTH4 TNFRSF1B OSBPL8 ADAMTS17 ID2 CKMT1B ARHGAP30 COL3A1 SCIMP EMCN MRC1 MCM2 BID TLR8
OLR1 DOCK8 COL4A3 TMEM178A TRAF3IP3 SLA APOB SGPL1 DEFA6 GSTM2 IRF4 ROBO2 IGFBP2 LTA4H CD2 CD247 PSAP FGG RBM12B PF4 STAG2 ANXA3 ITGB6 ACP5 LRRC32
IVNS1ABP ISLR ERBB3 XRCC5 IKZF3 TPSAB1 BIN2 CXCR1 CD177 PTPRU OLFML2A CST7 ARHGEF28 ITGAL NRBP2 PTAFR TACC2 AXL WARS1 PSME2 CD5 ABHD5 SHC1 CD3E GABRE
ROCK1 CD44 CSF2RB DUOX1 IL18R1 SOD2 DNAJA1 NOXO1 LRRC71 SMC4 NOTCH3 CCDC88B CD83 LRCH4 PIGR PTPN7 ADHFE1 UHRF1 TMEM176B SMPDL3A CD276 FABP5 LAMB2 CALCOCO1 CSF2RA
IKBKE ATP1B1 CD37 LBH ACTG1 CYBB UBE2C ADGRL3 DAPP1 WWTR1 GPX1 CDC42BPG MOXD1 IL16 SIRPA ITGA6 DR1 THEMIS GALNT14 CTSE MYLK NTRK2 SAMSN1 MYO1G TMEM229B
KIFC2 C2 RIN2 MYL9 BSG SLAMF1 EGFL6 TAPBP FMO2 RPS6 MS4A4A FCGR3A EFHD2 CAPG SPOCK2 TNFSF13 YBX3 GNG2 ITPR1 TGOLN2 DEFB4A FYB1 CACNA1H NCF4 MMP15
NFAM1 PTPRO SLC39A2 EPS8L2 ENPEP AOC1 PARVG GBP6 CD53 TMSB4X APOC1 ARL11 SHANK3 LAMA2 LTB CCDC9B CHD3 LPCAT1 HCLS1 EMP1 PRDX6 PPL COX5A CDR2 NETO2
THBD TK1 AKAP5 ADGRL1 JAK3 DMRTC2 VCAM1 EFNA1 IL21R BDNF ARSB POU2F2 RHOH ATP13A2 MAB21L4 SHROOM2 BLK AHNAK ITK STING1 FAT1 SH3BGRL3 CTSD CPA3 PMM1
SEC14L1 VSIR ACTB WDFY4 PERM1 MINDY2 ZC3H12D ARHGDIB ZNFX1 CLDN5 PSD4 SEC14L3 SCN4A NBL1 GATA2 CLEC10A FERMT3 ACOT7 SAP25 SCAMP5 IL33R TIFAB RASGRP2 SLC6A9 SULT1A1
OAS2 B3GNT7 ARHGAP9 KRT7 CAPZA1 LRP2 RINL PALS1 SLC4A1 GLIPR1 NELL1 FCRL2 GHITM DPYSL2 CD40LG SLC39A8 C3 PIK3CD CYFIP2 NAP1L1 WIF1 FMNL1 PML ALDH9A1 RGS2
HPD GRN CHST1 LAMC3 DLL4 IFI30 ZC3H12A DLG3 TMEM150A DOCK11 RAC2 CCL2 KCNJ4 LAMP3 HEPH CHODL TIGIT EVI2B APOBR BAALC PLA2G2A IGFBP5 TRIP11 APOBEC2 UBA7
LPO TUBB6 IRF5 MTPN CFB RPH3AL LMOD2 CDH4 ZNF260 CLIC1 TMEM176A VWA5A ING2 CYBA MCAM NOTCH1 PSMB9 LINGO4 STAB1 NFKBIE CTNNAL1 PODNL1 ARRDC3 CLK1 CRISPLD2
IFNGR2 UBD KCNE2 TES KCNMB4 CYP2E1 ACOD1 MME PLXDC2 TP53INP1 CSRP1 HMGB2 SEMA7A TYROBP SLC7A7 POU2AF1 BLNK MRAP MFSD6 MAP4K1 EVPL F3 COL4A2 MOB3A MEGF8
COL4A4 KLRK1 CD274 ADAM15 TP53 REEP3 CHRNA7 ALAS2 ESYT1 GNS CMTM6 MX2 UTRN NDC80 MPHOSPH8 POLR1A NEXN CNTFR ACTN1 VIM MMP14 KCNN3 CD80 FLT4 CCDC117
CEACAM1 ADCY5 GAA SPARCL1 VEGFD CASZ1 TALDO1 MMS22L LY75 C5AR1 PLA2G15 STAT4 HCK CYRIA JAML CD84 CCL7 ITGAM TNFRSF14 CTSW LITAF MREG RPS6KA1 ARHGAP8 ARHGEF15
TXNIP MAN1A1 NCF1 LCK LACC1 KTN1 GABRA1 TCP11L2 ATP6V1B2 ACACA PHACTR4 SYK COL4A1 KRT79 ARHGAP15 FCER1G NOL8 PREX1 DEK MMP12 SORT1 TAGAP MAT1A ZNF106 DOCK5
F2 DOK3 GSTA1 NRG2 SEPTIN6 PRRT2 ETV1 NCKAP1 PGAP2 RASAL3 CDC42EP3 ARSI PFN1 CFL1 SCD LCN2 S1PR1 CTSB CD3D PKD1 RANBP2 AGER PROM2 ABCA5 LYVE1
NEDD4L LOX BCL11B UNC13B KLRC3 CNN2 ABHD12 ITGB7 MOB1A CCR4 WNT5B TNC FMOD ATP5F1A EPSTI1 TP53INP2 SIT1 SLC28A2 KCNA3 WDR81 THOC2 CEL VTN SLAMF8 LMNB1
TBXT CD33 RPN2 MAP6 GBP7 LGALS9 SELPLG CFAP52 CFH COL6A1 RSPO1 RASSF5 CDK1 GPCPD1 DOK7 AOC3 VWF BAIAP3 FSTL4 TTLL7 SEC11C MYCL PSME4 GJA1 WDR1
AGAP2 SNX19 COL6A4P1 KL RASGRP1 DENND1C MYO7A SPATA7 TUBB2B SIDT2 TCIRG1 TAMALIN C2CD4B SCAMP2 DPP6 RNF213 RHOBTB1 WFDC1 PRKCZ NKD1 RPIA CD3G KLHL29 NPC2 MAN2A1
ADAMTSL4 RAB7B TNNI3K FXYD5 CTSS SLAMF7 DCHS1 CDH17 CGNL1 SFTPA1 RGMA IKZF1 CHRM2 GABRR2 HSPB6 SLC38A2 SSR4 ARL8B MAP7D1 EEF2K RAB3IP PCP4L1 LGMN TRAK2 BST2
CIMAP3 MC4R CCAR1 CTTN IGSF10 UGGT1 GNG8 ATP7B RSRP1 TSPAN11 CYP4B1 PRICKLE1 SLC2A10 PABPC1 CPE CX3CL1 LRRCC1 S100A4 GPR25 AQP5 KLHL23 GALNT6 BEST3 EPHB4 FLNA
TPI1 BOD1L1 SLC39A6 FKBP3 ARAP2 SLC15A2 KLHL7 DNAI2 PPP2R1B C4A NHERF2 TNFAIP2 P2RX7 PLXNB1 NOTCH4 MARCKSL1 NIPBL LTBP1 ATP2A3 CYTL1 SLC7A5 ADAMTS12 JAKMIP1 CTSK TINAGL1
ZBTB8A PAK1 TMEM86A SCNN1A UNC93B1 RIPK3 CDCA7 PKIB AIF1L TMEM14C CEP83 IGF1 SENP6 GIMAP7 TACC3 CIAO2B MAN2B2 ATIC TCF23 FAM234B MUSTN1 PDIA4 IL4R MARCHF5 RUNX3
GGNBP2 POLE AQP3 HSP90AB1 SGCB HSP90B1 TRIM14 FLNC TNS1 PPP1R1B TRIM29 DPAGT1 GLIPR2 JAM2 CTLA4 KLK6 NRXN1 TXNDC5 HPSE KIF20A CCL24 CD63 GDI2 NRIP1 EIF4A1
IGFBP7 MOSPD2 BIRC3 PSMD2 KIF22 CXCL10 PALM PRG4 CSNK1E ADAMTS9 VCP SLAMF6 ACTR3 CDK2AP2 PDZD2 PIP5K1B F11R PPP4R3A TNS2 SKAP1 LGALS3BP SERP1 SLC6A2 ISG15 RASSF2
TUBA1C FNBP1 PLXNA3 CD180 FGFR2 FCMR MMP19 CYS1 CEP97 GOLGB1 CYP1A1 JHY PSMB8 ARHGEF18 REEP1 EPB41L2 SELP AQP1 IPCEF1 CXCL11 GCSAM BSPRY GRIK4 HSPB7 UQCRFS1
MALT1 SLFN13 SETD2 MICU1 PIK3R5 YTHDC1 TBKBP1 FBXW7 NXPH3 COL16A1 PHEX ARPC1B GPR183 NCOA4 SORD IGSF6 FAM89B B4GALNT1 LAMA5 WAPL GLI1 CEP170B CDC14A CSF1
